Organism: Mus musculus
Source: Mouse Genome Informatics, Mammalian Phenotype annotations of single-gene genotypes

Genes whose perturbation gives this phenotype (1):
- Bloc1s4 (biogenesis of lysosomal organelles complex-1, subunit 4, cappuccino): Bloc1s4<cno>/Bloc1s4<cno> PMID:12445206

Further genes annotated to more specific terms (2):
Lyst, Vps33a

Phenotype: abnormal melanosome size
anomaly in the average size of the tissue-specific, membrane-bounded cytoplasmic organelle within which melanin pigments are synthesized and stored
Identifier: MP:0030916
Parent terms: is a abnormal melanosome morphology
Child terms with annotated genes: enlarged melanosome (1); small melanosome (2)
